GO term: positive regulation of (1->3)-beta-D-glucan biosynthetic process
Species: Candida albicans SC5314
Database: Gene Ontology annotations
Description: Any process that increases the frequency, rate or extent of the chemical reactions and pathways resulting in the formation of (1->3)-beta-D-glucans.
Identifier: GO:0060635
Synonyms: positive regulation of 1,3-beta-D-glucan biosynthetic process
Parent terms: is a positive regulation of macromolecule biosynthetic process; is a regulation of (1->3)-beta-D-glucan biosynthetic process; is a positive regulation of carbohydrate metabolic process
Regulates: positively regulates (1->3)-beta-D-glucan biosynthetic process
Child terms with annotated genes: positive regulation of regulation of ascospore wall (1->3)-beta-D-glucan biosynthetic process (2)
Aspect: biological process
Evidence codes: IEA electronic annotation

Genes annotated directly (1):
- RHO1 (Rho family GTPase): acts upstream of or within, IEA

Further genes annotated to more specific terms (1):
ROM2
